Organism: Danio rerio
Source: Alliance of Genome Resources curated wild-type expression
Aspect: zebrafish anatomy
Further genes annotated only to more specific terms: 699

Genes expressed here (315):
- sim1a: (Pharyngula:Prim-5, RNA in situ) PMID:14718644
- cdkl5: (Larval:Protruding-mouth, RNA in situ) PMID:34913468
- hace1: (Hatching:Long-pec, RNA in situ) PMID:23864022
- cdh6: (Pharyngula:Prim-5, RNA in situ) PMID:17294363; (Pharyngula:Prim-15, RNA in situ) PMID:17294363
- tsc22d1: (Pharyngula:Prim-5, RNA in situ) PMID:38850245
- cysltr1: (Segmentation:20-25 somites, RNA in situ); (Pharyngula:Prim-5, RNA in situ); 1 more
- agbl4: (Segmentation:20-25 somites, RNA in situ) PMID:24743595; (Segmentation:10-13 somites, RNA in situ) PMID:24743595
- cep290 (centrosomal protein 290): (Hatching:Long-pec, immunohistochemistry) PMID:34155518
- lef1: (Segmentation:14-19 somites, RNA in situ) PMID:10446273
- bmp4: (Segmentation:14-19 somites, RNA in situ) PMID:18305125; (Segmentation:10-13 somites, RNA in situ) PMID:18305125
- yy1a: (Hatching:Long-pec, RNA in situ) PMID:26924789
- prdm1a: (Pharyngula:Prim-5, RNA in situ) PMID:19123126
- rfx2: (Segmentation:20-25 somites, RNA in situ) PMID:26904945; (Pharyngula:Prim-5, RNA in situ) PMID:23698347; 4 more
- igf2b: (Pharyngula:Prim-5, RNA in situ) PMID:19443571; (Pharyngula:Prim-5, RNA in situ) PMID:18566124; 1 more
- mob4: (Hatching:Long-pec, RNA in situ) PMID:36915897; (Pharyngula:Prim-25, RNA in situ) PMID:36915897
- esr2b: (Pharyngula:Prim-5, RNA in situ); (Segmentation:26+ somites, RNA in situ); 1 more
- dis3l2: (Larval:Day 5, RNA in situ) PMID:22306653; (Larval:Protruding-mouth, RNA in situ) PMID:22306653
- podxl (podocalyxin-like): (Pharyngula:Prim-25, RNA in situ); (Segmentation:26+ somites, RNA in situ); 5 more
- pkd1a: (Pharyngula:Prim-15, RNA in situ) PMID:28271061; (Pharyngula:Prim-25, RNA in situ) PMID:28271061; 1 more
- tmem33: (Pharyngula:Prim-5, RNA in situ) PMID:30760708; (Segmentation:14-19 somites, RNA in situ) PMID:30760708
- ttll3: (Pharyngula:Prim-15, RNA in situ) PMID:21262966; (Hatching:Long-pec, RNA in situ) PMID:21262966; 1 more
- ponzr1: (Segmentation:20-25 somites, RNA in situ) PMID:22274699; (Segmentation:14-19 somites, RNA in situ) PMID:22274699; 1 more
- col4a3 (collagen, type IV, alpha 3): (Pharyngula:Prim-25, RT-PCR) PMID:37002899
- kics2 (KICSTOR subunit 2): (Hatching:Long-pec, RNA in situ) PMID:39824192
- lsr: (Hatching:Long-pec, RNA in situ) PMID:18654634
- vegfab: (Hatching:Long-pec, RNA in situ) PMID:17698971
- kif17: (Pharyngula:Prim-15, RNA in situ) PMID:18304522
- tjp2a: (Hatching:Long-pec, RNA in situ) PMID:25460834; (Pharyngula:Prim-25, RNA in situ) PMID:25460834; 1 more
- amn: (Larval:Day 5, RNA in situ) PMID:31474562
- dag1: (Pharyngula:Prim-15, immunohistochemistry) PMID:18632251
- lrrk2: (Hatching:Long-pec, immunohistochemistry) PMID:27265751
- alpl: (Hatching:Long-pec, RNA in situ) PMID:32770041
- sparc: (Larval:Protruding-mouth, RNA in situ) PMID:18430553
- ar: (Pharyngula:Prim-5, RNA in situ) PMID:18816841; (Segmentation:14-19 somites, RNA in situ) PMID:18816841
- lmx1bb (LIM homeobox transcription factor 1, beta b): (Pharyngula:Prim-5, RNA in situ) PMID:19500562; (Pharyngula:Prim-25, RNA in situ) PMID:19500562
- osr2: (Segmentation:20-25 somites, RNA in situ) PMID:22129829; (Segmentation:10-13 somites, RNA in situ) PMID:22129829; 1 more
- prkcba (protein kinase C, beta a): (Larval:Day 5, RNA in situ)
- id2a: (Segmentation:26+ somites, RNA in situ) PMID:16252281
- ahi1: (Larval:Day 5, RNA in situ) PMID:28118669; (Hatching:Long-pec, RNA in situ) PMID:21959375
- gata3: (Hatching:Long-pec, RNA in situ) PMID:41733738
- f11r.1: (Segmentation:14-19 somites, RNA in situ) PMID:25119047
- agbl5: (Segmentation:10-13 somites, RNA in situ) PMID:24743595; (Segmentation:20-25 somites, RNA in situ) PMID:24743595
- dnaaf5: (Hatching:Long-pec, RNA in situ) PMID:42029186; (Pharyngula:Prim-15, RNA in situ) PMID:42029186; 2 more
- jmjd6: (Larval:Protruding-mouth, RNA in situ) PMID:15469976
- irx3a: (Pharyngula:Prim-5, RNA in situ) PMID:16024824
- nol4lb: (Pharyngula:Prim-5, RNA in situ) PMID:26934290; (Segmentation:14-19 somites, RNA in situ) PMID:26934290; 1 more
- esrp2: (Pharyngula:Prim-5, RNA in situ) PMID:29180615; (Segmentation:20-25 somites, RNA in situ) PMID:29180615
- crb2b (crumbs cell polarity complex component 2b): (Larval:Protruding-mouth, RNA in situ) PMID:16713951
- lrp4: (Pharyngula:Prim-5, RNA in situ) PMID:30327840; (Pharyngula:Prim-15, RNA in situ) PMID:30327840
- nherf1a (NHERF family PDZ scaffold protein 1a): (Pharyngula:Prim-25, RNA in situ); (Segmentation:20-25 somites, RNA in situ); 5 more
- hoxc11b: (Segmentation:14-19 somites, RNA in situ) PMID:24008197
- unc119a2: (Larval:Day 4, RNA in situ) PMID:31055152
- ocrl: (Hatching:Long-pec, RNA in situ) PMID:22680056; (Pharyngula:Prim-5, RNA in situ) PMID:22680056; 1 more
- grk5l: (Hatching:Long-pec, RNA in situ) PMID:23972986
- wnt2ba: (Segmentation:20-25 somites, RNA in situ) PMID:22129829
- sephs3: (Pharyngula:High-pec, RNA in situ); (Hatching:Long-pec, RNA in situ)
- slc9a3.2: (Larval:Day 5, RNA in situ) PMID:26726070
- acy1: (Larval:Day 5, RNA in situ)
- mst1rb: (Larval:Protruding-mouth, RNA in situ) PMID:22787265
- csf3r (colony stimulating factor 3 receptor): (Larval:Day 4, RNA in situ) PMID:19139076
- myb: (Larval:Day 6, RNA in situ) PMID:33298459; (Pharyngula:Prim-25, RNA in situ) PMID:23698347; 4 more
- tmem161b: (Pharyngula:Prim-5, RNA in situ)
- rhag: (Larval:Day 4, RNA in situ) PMID:19279128
- ninl: (Segmentation:14-19 somites, RNA in situ) PMID:26485645
- kmt2a: (Larval:Protruding-mouth, RNA in situ) PMID:21784840
- ifi30a (IFI30 lysosomal thiol reductase a): (Larval:Day 5, RNA in situ)
- vgll4l: (Pharyngula:Prim-15, RNA in situ); (Pharyngula:Prim-25, RNA in situ)
- dnaaf3: (Hatching:Pec-fin, RNA in situ) PMID:22387996
- mecom: (Segmentation:10-13 somites, RNA in situ) PMID:24309209; (Pharyngula:Prim-5, RNA in situ) PMID:24309209
- cdkl1: (Segmentation:20-25 somites, RNA in situ) PMID:41056017; (Pharyngula:Prim-5, RNA in situ) PMID:41056017
- kyat1: (Larval:Day 5, RNA in situ)
- cetn2: (Segmentation:26+ somites, RNA in situ) PMID:39723241; (Segmentation:20-25 somites, RNA in situ) PMID:26904945
- nrarpa: (Segmentation:20-25 somites, RNA in situ)
- si:ch211-198j3.1: (Pharyngula:Prim-5, RNA in situ)
- atp1a1a.1: (Pharyngula:Prim-15, RNA in situ) PMID:39240899; (Hatching:Long-pec, RNA in situ) PMID:16628609; 4 more
- cdc42: (Larval:Protruding-mouth, RNA in situ) PMID:23766535
- ftr82: (Pharyngula:Prim-5, RNA in situ)
- jag2a: (Pharyngula:Prim-5, RNA in situ) PMID:23160512
- wt1b: (Hatching:Pec-fin, RNA in situ) PMID:27078170; (Segmentation:14-19 somites, RNA in situ) PMID:16292775; 2 more
- irx1a: (Hatching:Long-pec, RNA in situ) PMID:21061380; (Pharyngula:Prim-15, RNA in situ) PMID:21061380; 1 more
- pnp6: (Hatching:Long-pec, RNA in situ); (Pharyngula:High-pec, RNA in situ); 1 more
- coro1a: (Larval:Day 4, RNA in situ) PMID:22573321
- anos1a: (Pharyngula:High-pec, RNA in situ); (Hatching:Long-pec, RNA in situ)
- jag2b: (Pharyngula:Prim-15, RNA in situ) PMID:17287248; (Pharyngula:Prim-5, RNA in situ) PMID:35388409; 5 more
- abcd1: (Larval:Day 4, RNA in situ) PMID:28911205; (Larval:Protruding-mouth, RNA in situ) PMID:28911205
- col4a2: (Pharyngula:Prim-25, RT-PCR) PMID:37002899
- lama1: (Larval:Protruding-mouth, RNA in situ) PMID:16522196
- lrpap1: (Larval:Protruding-mouth, RNA in situ) PMID:36261846
- sb:cb1058: (Segmentation:26+ somites, RNA in situ); (Pharyngula:Prim-5, RNA in situ); 1 more
- capns1b: (Pharyngula:Prim-5, RNA in situ) PMID:18265014
- aldh1a2: (Pharyngula:Prim-15, RNA in situ) PMID:11688558; (Segmentation:26+ somites, RNA in situ) PMID:21761484
- mir194a: (Larval:Day 5, RNA in situ) PMID:15919954
- stil: (Pharyngula:Prim-5, RNA in situ) PMID:23698347; (Pharyngula:Prim-25, RNA in situ) PMID:23698347
- emilin1a: (Pharyngula:Prim-15, RNA in situ); (Pharyngula:Prim-25, RNA in situ); 7 more
- upb1: (Larval:Day 5, RNA in situ)
- alas1: (Segmentation:20-25 somites, RNA in situ); (Pharyngula:Prim-25, RNA in situ); 3 more
- arhgap29b: (Pharyngula:Prim-25, RNA in situ); (Pharyngula:Prim-15, RNA in situ)
- shroom3: (Pharyngula:Prim-5, RNA in situ) PMID:23136387; (Pharyngula:Prim-25, RNA in situ) PMID:23136387; 1 more
- aqp8b: (Segmentation:14-19 somites, RNA in situ) PMID:27264560; (Segmentation:10-13 somites, RNA in situ) PMID:27264560; 3 more
- cxadr: (Larval:Day 4, immunohistochemistry) PMID:18062954
- enpp6: (Pharyngula:High-pec, RNA in situ); (Segmentation:20-25 somites, RNA in situ); 5 more
- hoxc13a: (Pharyngula:Prim-15, RNA in situ); (Pharyngula:Prim-25, RNA in situ)
- arl13b: (Larval:Protruding-mouth, RNA in situ) PMID:30009987; (Larval:Day 5, RNA in situ) PMID:30009987; 1 more
- dab2: (Hatching:Long-pec, RNA in situ); (Larval:Day 5, RNA in situ); 2 more
- nphs1: (Larval:Day 5, RNA in situ) PMID:16102746; (Hatching:Long-pec, RNA in situ) PMID:40610405; 3 more
- pdxka: (Pharyngula:Prim-15, RNA in situ); (Pharyngula:Prim-25, RNA in situ)
- cubn: (Larval:Day 5, RNA in situ) PMID:31474562
- dnaaf11: (Pharyngula:Prim-5, RNA in situ) PMID:19395640
- tmem216: (Larval:Protruding-mouth, RNA in situ) PMID:32687549
- rock2b: (Pharyngula:Prim-25, RNA in situ); (Pharyngula:Prim-15, RNA in situ)
- cfap53: (Segmentation:14-19 somites, RNA in situ) PMID:26531781
- cldn15a: (Larval:Protruding-mouth, RNA in situ) PMID:17632505; (Segmentation:14-19 somites, RNA in situ) PMID:25460834; 2 more
- pthlha: (Larval:Day 5, RNA in situ) PMID:23159952
- lama5: (Hatching:Long-pec, RNA in situ); (Pharyngula:High-pec, RNA in situ); 3 more
- wt1a: (Pharyngula:Prim-25, RNA in situ) PMID:18586978; (Segmentation:20-25 somites, RNA in situ); 19 more
- glud1a: (Pharyngula:Prim-25, RNA in situ); (Pharyngula:Prim-5, RNA in situ); 5 more
- foxj1a: (Larval:Day 4, RNA in situ) PMID:18956329; (Hatching:Long-pec, RNA in situ) PMID:20937855; 3 more
- fat1a: (Hatching:Long-pec, RNA in situ) PMID:15749076; (Hatching:Long-pec, RNA in situ) PMID:19439659
- echdc2: (Pharyngula:Prim-5, RNA in situ)
- ndrg1a (N-myc downstream regulated 1a): (Pharyngula:Prim-5, RNA in situ); (Pharyngula:Prim-25, RNA in situ); 3 more
- oclna (occludin a): (Segmentation:20-25 somites, RNA in situ) PMID:25460834
- cers4a: (Larval:Day 5, RNA in situ) PMID:23203913
- eaf1: (Larval:Protruding-mouth, RNA in situ) PMID:19380582; (Larval:Day 4, RNA in situ) PMID:19380582
- rer1: (Pharyngula:Prim-5, RNA in situ) PMID:23479743
- sb:cb62: (Pharyngula:Prim-15, RNA in situ); (Pharyngula:Prim-25, RNA in situ)
- dnaaf9: (Pharyngula:Prim-15, RNA in situ) PMID:42029186; (Pharyngula:Prim-5, RNA in situ) PMID:42029186; 1 more
- slc5a12: (Larval:Protruding-mouth, RNA in situ) PMID:17255103; (Larval:Day 5, RNA in situ) PMID:17255103; 1 more
- evx1: (Pharyngula:Prim-5, RNA in situ) PMID:19123126; (Pharyngula:Prim-5, RNA in situ) PMID:23213452; 1 more
- enpep: (Hatching:Long-pec, RNA in situ); (Pharyngula:Prim-5, RNA in situ); 5 more
- cyriba: (Pharyngula:Prim-25, RNA in situ); (Pharyngula:Prim-15, RNA in situ); 6 more
- trim35-30 (tripartite motif containing 35-30): (Pharyngula:Prim-15, RNA in situ) PMID:39723241; (Segmentation:26+ somites, RNA in situ) PMID:39723241
- etv5a: (Segmentation:14-19 somites, RNA in situ) PMID:26827902; (Pharyngula:Prim-5, RNA in situ) PMID:26827902
- col4a5: (Pharyngula:Prim-25, RT-PCR) PMID:37002899; (Larval:Day 4, RNA in situ) PMID:17982451
- jak2a: (Larval:Days 7-13, RNA in situ) PMID:10515866
- kmo: (Pharyngula:High-pec, RNA in situ); (Hatching:Long-pec, RNA in situ)
- myca: (Pharyngula:Prim-5, RNA in situ) PMID:30202007; (Larval:Protruding-mouth, RNA in situ) PMID:30202007; 1 more
- dre-mir-30c: (Larval:Protruding-mouth, RNA in situ) PMID:15919954
- lrp2a: (Hatching:Long-pec, RNA in situ) PMID:25838181; (Hatching:Long-pec, RNA in situ) PMID:21455927; 10 more
- lratd1: (Larval:Day 5, RNA in situ)
- mir200b: (Larval:Protruding-mouth, RNA in situ) PMID:19332888
- atp1a1a.5: (Larval:Day 5, RNA in situ) PMID:26726070
- mt2 (metallothionein 2): (Larval:Protruding-mouth, RNA in situ) PMID:15276328; (Larval:Protruding-mouth, RNA in situ) PMID:17269467; 5 more
- pals1a: (Pharyngula:Prim-15, immunohistochemistry) PMID:23027442
- vwa2: (Larval:Day 4, immunohistochemistry) PMID:19861176
- kdrl: (Hatching:Long-pec, RNA in situ) PMID:16753140
- flrt2: (Segmentation:26+ somites, RNA in situ); (Pharyngula:Prim-5, RNA in situ); 1 more
- clcn2b: (Pharyngula:Prim-5, RNA in situ) PMID:25236920
- hspb8: (Hatching:Long-pec, RNA in situ) PMID:18161059
- bcam: (Pharyngula:Prim-5, RNA in situ); (Pharyngula:Prim-25, RNA in situ); 3 more
- elovl1b: (Larval:Day 5, RNA in situ); (Larval:Protruding-mouth, RNA in situ) PMID:27078170; 3 more
- pccb: (Pharyngula:Prim-25, RNA in situ); (Pharyngula:Prim-15, RNA in situ)
- cdh1: (Pharyngula:Prim-5, RNA in situ) PMID:23160512
- lmo2: (Pharyngula:Prim-15, RNA in situ) PMID:18627109; (Pharyngula:Prim-5, RNA in situ) PMID:9630750
- scn1bb: (Larval:Protruding-mouth, immunohistochemistry) PMID:19020043
- tbx2a: (Segmentation:20-25 somites, RNA in situ) PMID:27840199; (Segmentation:26+ somites, RNA in situ) PMID:27840199; 1 more
- fgf10b (fibroblast growth factor 10b): (Segmentation:14-19 somites, RNA in situ) PMID:24677486
- fignl2 (fidgetin like 2): (Larval:Protruding-mouth, RNA in situ) PMID:33069857; (Hatching:Pec-fin, RNA in situ) PMID:33069857; 1 more
- cldnb: (Pharyngula:Prim-15, RNA in situ) PMID:16678780
- grhl2a: (Pharyngula:Prim-5, RNA in situ) PMID:19757382; (Segmentation:10-13 somites, RNA in situ) PMID:19757382
- atp1a1a.4: (Pharyngula:Prim-5, RNA in situ) PMID:23160512
- epcam: (Pharyngula:Prim-5, RNA in situ) PMID:23160512
- wtip: (Pharyngula:Prim-5, RNA in situ) PMID:23213452; (Hatching:Long-pec, RT-PCR) PMID:23213452; 2 more
- id:ibd1132: (Pharyngula:Prim-5, RNA in situ)
- lcp1: (Larval:Day 5, RNA in situ) PMID:26104663
- tbx2b: (Pharyngula:Prim-5, RNA in situ) PMID:31488564; (Segmentation:20-25 somites, RNA in situ) PMID:27840199; 2 more
- rab5b: (Larval:Day 5, RNA in situ)
- arl6ip1: (Larval:Protruding-mouth, RNA in situ) PMID:19097054
- tpte: (Larval:Days 7-13, immunohistochemistry) PMID:36088390
- gldc: (Larval:Protruding-mouth, RNA in situ) PMID:36551976; (Hatching:Long-pec, RNA in situ) PMID:36551976; 1 more
- tnfaip8l1: (Segmentation:20-25 somites, RNA in situ); (Pharyngula:Prim-5, RNA in situ); 1 more
- hnf4a: (Larval:Day 5, RNA in situ)
- arl15b: (Larval:Day 5, RNA in situ) PMID:29093028
- ckba: (Pharyngula:Prim-15, RNA in situ); (Pharyngula:Prim-25, RNA in situ)
- ran: (Hatching:Long-pec, RNA in situ) PMID:26864484; (Larval:Protruding-mouth, RNA in situ) PMID:26864484
- cldn8.1: (Segmentation:14-19 somites, RNA in situ) PMID:25460834; (Segmentation:10-13 somites, RNA in situ) PMID:25460834
- hbae1.1: (Larval:Day 5, RNA in situ) PMID:19168679
- efhc2: (Pharyngula:Prim-5, RNA in situ) PMID:30349665; (Pharyngula:Prim-25, RNA in situ) PMID:30349665; 1 more
- cmasa (cytidine monophosphate N-acetylneuraminic acid synthetase a): (Hatching:Long-pec, RNA in situ) PMID:22351762; (Segmentation:14-19 somites, RNA in situ) PMID:22351762; 1 more
- grhprb: (Larval:Day 5, RNA in situ)
- col18a1a: (Pharyngula:Prim-5, RNA in situ); (Segmentation:20-25 somites, RNA in situ); 3 more
- trpm7: (Pharyngula:Prim-5, RNA in situ) PMID:33176142; (Pharyngula:Prim-5, RNA in situ) PMID:41733738; 9 more
- dachc: (Pharyngula:Prim-5, RNA in situ) PMID:11850192
- pls1: (Larval:Day 5, RNA in situ)
- cobl: (Segmentation:10-13 somites, RNA in situ) PMID:21129373
- odad3: (Segmentation:10-13 somites, RNA in situ) PMID:24067530; (Pharyngula:Prim-5, RNA in situ) PMID:24067530
- pax8 (paired box 8): (Pharyngula:Prim-5, RNA in situ) PMID:9671580; (Segmentation:20-25 somites, RNA in situ) PMID:9671580
- dnaaf19: (Segmentation:14-19 somites, RNA in situ) PMID:34028558; (Segmentation:20-25 somites, RNA in situ) PMID:22581229
- itga3b: (Pharyngula:Prim-15, RNA in situ); (Pharyngula:High-pec, RNA in situ); 5 more
- cox6b1: (Segmentation:14-19 somites, RNA in situ) PMID:30532148
- wnt4: (Segmentation:10-13 somites, RNA in situ) PMID:8541205
- ift70: (Pharyngula:Prim-15, RNA in situ) PMID:17287248; (Pharyngula:Prim-5, RNA in situ) PMID:17761526; 1 more
- notch3: (Pharyngula:Prim-15, RNA in situ) PMID:17287248
- chp1: (Larval:Day 5, RNA in situ)
- eaf2: (Larval:Day 4, RNA in situ) PMID:19380582; (Larval:Protruding-mouth, RNA in situ) PMID:19380582
- ccbe1: (Pharyngula:Prim-25, RNA in situ) PMID:19287381; (Pharyngula:Prim-5, RNA in situ) PMID:19287381
- tfeb: (Pharyngula:Prim-25, RNA in situ) PMID:21932325; (Hatching:Pec-fin, RNA in situ) PMID:21932325; 3 more
- cers6 (ceramide synthase 6): (Larval:Day 5, RNA in situ) PMID:23203913
- bcas2: (Larval:Day 4, RNA in situ) PMID:30482793; (Larval:Protruding-mouth, RNA in situ) PMID:30482793
- irx3b: (Segmentation:14-19 somites, RNA in situ) PMID:25078510
- hnf1ba: (Pharyngula:Prim-5, RNA in situ) PMID:17217944; (Pharyngula:Prim-5, RNA in situ) PMID:23160512; 2 more
- hes4: (Pharyngula:Prim-15, RNA in situ) PMID:17287248
- slc13a1: (Pharyngula:Prim-15, RNA in situ) PMID:17287248
- cfap298: (Segmentation:20-25 somites, RNA in situ) PMID:26904945
- cad: (Hatching:Long-pec, RNA in situ) PMID:25294789
- acy3.2: (Pharyngula:Prim-5, RNA in situ)
- glcci1a: (Larval:Day 5, immunohistochemistry) PMID:21949092
- slc5a8l (solute carrier family 5 member 8, like): (Larval:Protruding-mouth, RNA in situ) PMID:17255103; (Larval:Day 5, RNA in situ) PMID:17255103
- smpx: (Hatching:Long-pec, immunohistochemistry) PMID:32197943
- papss2b: (Larval:Protruding-mouth, RNA in situ)
- etv6: (Pharyngula:Prim-5, RNA in situ); (Segmentation:14-19 somites, RNA in situ); 1 more
- tjp2b: (Hatching:Long-pec, RNA in situ) PMID:25460834; (Segmentation:14-19 somites, RNA in situ) PMID:25460834
- cldn3c: (Pharyngula:Prim-5, immunohistochemistry) PMID:31887432; (Pharyngula:Prim-5, RNA in situ) PMID:31887432
- cetn4: (Pharyngula:Prim-5, RNA in situ) PMID:26827902; (Pharyngula:Prim-15, RNA in situ) PMID:39723241
- postna: (Pharyngula:Prim-25, RNA in situ); (Pharyngula:High-pec, RNA in situ); 2 more
- epb41l5: (Larval:Day 4, RNA in situ) PMID:16102746
- st3gal7: (Larval:Protruding-mouth, RNA in situ) PMID:19542236
- wnt2bb: (Segmentation:20-25 somites, RNA in situ) PMID:22129829
- fat4: (Hatching:Long-pec, RNA in situ) PMID:19439659
- slc12a3: (Hatching:Long-pec, RNA in situ) PMID:32750455; (Segmentation:14-19 somites, RNA in situ) PMID:24309209; 4 more
- plk4: (Pharyngula:Prim-25, RNA in situ) PMID:23698347; (Pharyngula:Prim-5, RNA in situ) PMID:23698347
- lnx2b: (Pharyngula:Prim-5, RNA in situ)
- bicdl1: (Larval:Day 4, RNA in situ) PMID:20360680; (Hatching:Long-pec, RNA in situ) PMID:20360680; 1 more
- hnf1bb: (Pharyngula:Prim-5, RNA in situ) PMID:23160512
- emx1: (Segmentation:20-25 somites, RNA in situ) PMID:30575756; (Segmentation:14-19 somites, RNA in situ) PMID:30575756; 1 more
- lhx1a: (Segmentation:14-19 somites, RNA in situ) PMID:9264264; (Segmentation:10-13 somites, RNA in situ) PMID:9264264; 2 more
- dio3a: (Pharyngula:Prim-5, RNA in situ) PMID:24467742
- ttll6: (Segmentation:14-19 somites, RNA in situ) PMID:21262966; (Hatching:Long-pec, RNA in situ) PMID:21262966; 1 more
- npnta: (Pharyngula:Prim-15, RNA in situ) PMID:21937601
- hoxb8a (homeobox B8a): (Segmentation:14-19 somites, RNA in situ) PMID:24008197
- gja1b: (Pharyngula:Prim-15, RNA in situ); (Pharyngula:High-pec, RNA in situ); 4 more
- si:dkey-239d21.1 (si:dkey-239d21.1): (Hatching:Long-pec, RNA in situ); (Pharyngula:High-pec, RNA in situ)
- col4a4: (Pharyngula:Prim-25, RT-PCR) PMID:37002899
- capns1a (calpain, small subunit 1 a): (Pharyngula:Prim-5, RNA in situ) PMID:18265014
- f2r: (Larval:Protruding-mouth, RNA in situ) PMID:21181945
- naalad2: (Segmentation:20-25 somites, RNA in situ); (Pharyngula:Prim-15, RNA in situ); 5 more
- agxt2: (Larval:Day 5, RNA in situ)
- dio3b: (Hatching:Long-pec, RNA in situ) PMID:23165295; (Hatching:Long-pec, RNA in situ) PMID:23161551; 3 more
- hhip: (Segmentation:14-19 somites, RNA in situ) PMID:19540935
- slc16a6a: (Pharyngula:Prim-5, RNA in situ) PMID:22302940; (Larval:Protruding-mouth, RNA in situ) PMID:22302940
- cfap52 (cilia and flagella associated protein 52): (Segmentation:10-13 somites, RNA in situ) PMID:17394468
- slc2a1a: (Segmentation:14-19 somites, RNA in situ) PMID:24529979; (Pharyngula:Prim-25, RNA in situ) PMID:24529979
- kcnj10a: (Larval:Day 5, RNA in situ) PMID:23471908
- agbl2: (Segmentation:20-25 somites, RNA in situ) PMID:24743595; (Segmentation:10-13 somites, RNA in situ) PMID:24743595
- pax2a (paired box 2a): (Segmentation:26+ somites, RNA in situ) PMID:25617435; (Pharyngula:Prim-5, RNA in situ) PMID:39240899; 44 more
- brd2a: (Segmentation:14-19 somites, immunohistochemistry) PMID:28549975; (Pharyngula:Prim-5, immunohistochemistry) PMID:28549975
- ucp1: (Larval:Day 5, RNA in situ)
- or90b2: (Larval:Days 7-13, RNA in situ) PMID:36944644
- dkk3b: (Segmentation:20-25 somites, RNA in situ) PMID:21889616
- mir34b: (Pharyngula:Prim-25, RNA in situ) PMID:23698347
- pkd2: (Pharyngula:Prim-25, RNA in situ) PMID:28271061; (Pharyngula:Prim-5, RNA in situ) PMID:28271061; 1 more
- gnav1: (Pharyngula:Prim-5, RNA in situ) PMID:38727814; (Larval:Protruding-mouth, RNA in situ) PMID:38727814; 1 more
- slc3a1: (Pharyngula:Prim-5, RNA in situ) PMID:34338990
- vhl: (Larval:Protruding-mouth, RNA in situ) PMID:27777301; (Larval:Day 4, RNA in situ) PMID:27777301
- dachd: (Pharyngula:High-pec, RNA in situ); (Hatching:Long-pec, RNA in situ); 2 more
- kirrel2: (Pharyngula:Prim-25, RNA in situ); (Segmentation:20-25 somites, RNA in situ); 4 more
- slc20a1a: (Pharyngula:Prim-5, RNA in situ) PMID:32850778; (Segmentation:14-19 somites, RNA in situ) PMID:32850778; 3 more
- sesn1: (Pharyngula:Prim-15, RNA in situ); (Pharyngula:Prim-25, RNA in situ)
- ofcc1: (Segmentation:20-25 somites, RNA in situ) PMID:25963169; (Pharyngula:Prim-25, RNA in situ) PMID:25963169; 1 more
- appl1: (Pharyngula:Prim-5, RNA in situ) PMID:18455989
- inf2: (Hatching:Long-pec, RNA in situ) PMID:26086034
- cdon: (Segmentation:20-25 somites, RNA in situ); (Segmentation:26+ somites, RNA in situ); 3 more
- ret: (Pharyngula:Prim-15, RNA in situ) PMID:15817223; (Pharyngula:High-pec, RNA in situ) PMID:15817223
- tjp3: (Segmentation:14-19 somites, RNA in situ) PMID:25460834; (Pharyngula:Prim-25, RNA in situ) PMID:25460834; 1 more
- osr1: (Segmentation:10-13 somites, RNA in situ) PMID:22129829; (Segmentation:20-25 somites, RNA in situ) PMID:22129829; 2 more
- olfm1b: (Segmentation:20-25 somites, RNA in situ) PMID:17681890; (Pharyngula:Prim-5, RNA in situ) PMID:17681890
- eps8l3b: (Larval:Day 5, RNA in situ)
- rptor (regulatory associated protein of MTOR, complex 1): (Hatching:Long-pec, RNA in situ) PMID:23972986
- ca10a (carbonic anhydrase 10 (inactive)a): (Pharyngula:Prim-25, RNA in situ) PMID:18322140
- actn4: (Pharyngula:Prim-5, RNA in situ) PMID:22253474
- akt2: (Larval:Protruding-mouth, RNA in situ) PMID:28132765; (Larval:Day 4, RNA in situ) PMID:28132765
- tfap2a: (Pharyngula:Prim-5, RNA in situ) PMID:31160420; (Segmentation:10-13 somites, RNA in situ) PMID:31160420; 3 more
- slc22a2: (Larval:Day 5, RNA in situ)
- prlrb: (Hatching:Long-pec, RNA in situ) PMID:26726070; (Larval:Day 5, RNA in situ) PMID:26726070
- tfap2b: (Segmentation:14-19 somites, RNA in situ) PMID:31160420; (Pharyngula:Prim-5, RNA in situ) PMID:31160420; 3 more
- col4a1: (Pharyngula:Prim-25, RT-PCR) PMID:37002899
- stc2a: (Segmentation:26+ somites, RNA in situ); (Pharyngula:Prim-15, RNA in situ); 5 more
- arl13a: (Hatching:Long-pec, RNA in situ) PMID:30009987; (Larval:Protruding-mouth, RNA in situ) PMID:30009987
- dnaaf4: (Segmentation:14-19 somites, RNA in situ) PMID:23650548; (Pharyngula:Prim-5, RNA in situ) PMID:23650548
- clcnk: (Pharyngula:Prim-5, RNA in situ) PMID:41733738
- spry1: (Hatching:Long-pec, RNA in situ) PMID:18729221
- pacrg: (Pharyngula:High-pec, RNA in situ); (Hatching:Long-pec, RNA in situ)
- prnprs3: (Pharyngula:Prim-5, RNA in situ) PMID:15654888; (Hatching:Long-pec, RNA in situ) PMID:15654888
- col4a6: (Pharyngula:Prim-25, RNA in situ) PMID:37002899; (Pharyngula:Prim-25, RT-PCR) PMID:37002899
- nphs2: (Pharyngula:Prim-25, RNA in situ) PMID:16102746; (Hatching:Long-pec, RNA in situ) PMID:40610405; 1 more
- sb:cb176: (Pharyngula:Prim-15, RNA in situ); (Pharyngula:Prim-25, RNA in situ); 2 more
- lima1b: (Pharyngula:Prim-15, RNA in situ) PMID:26572123; (Pharyngula:Prim-5, RNA in situ) PMID:26572123
- prlra: (Larval:Day 5, RNA in situ) PMID:26726070; (Hatching:Long-pec, RNA in situ) PMID:26726070
- gon4lb: (Pharyngula:Prim-5, RNA in situ) PMID:17369489; (Segmentation:14-19 somites, RNA in situ) PMID:17369489
- lhfpl2b (LHFPL tetraspan subfamily member 2b): (Segmentation:26+ somites, RNA in situ); (Pharyngula:Prim-5, RNA in situ); 1 more
- slc14a2: (Larval:Day 4, RNA in situ) PMID:19279128
- scpep1 (serine carboxypeptidase 1): (Larval:Day 5, RNA in situ)
- linc-cldn7a: (Pharyngula:Prim-5, RNA in situ) PMID:22196729
- isl1a: (Hatching:Long-pec, RNA in situ) PMID:39358471; (Pharyngula:Prim-5, RNA in situ) PMID:31488564
- cd164: (Segmentation:20-25 somites, RNA in situ) PMID:22976307; (Hatching:Long-pec, RNA in situ) PMID:22976307; 3 more
- slc25a12: (Pharyngula:Prim-25, RNA in situ); (Pharyngula:Prim-15, RNA in situ)
- foxj1b: (Pharyngula:Prim-5, RNA in situ) PMID:23698347; (Hatching:Long-pec, RNA in situ) PMID:20937855
- cimap1b: (Hatching:Long-pec, RNA in situ) PMID:30349665; (Pharyngula:High-pec, RNA in situ) PMID:17287248; 8 more
- large2: (Pharyngula:Prim-15, RNA in situ) PMID:18632251; (Segmentation:14-19 somites, RNA in situ) PMID:18632251
- iqgap2: (Hatching:Long-pec, RNA in situ) PMID:26154927; (Larval:Day 4, RNA in situ) PMID:40239295; 4 more
- slc41a1: (Larval:Day 5, RT-PCR) PMID:30417250
- slc4a4a: (Segmentation:14-19 somites, RNA in situ) PMID:26827902; (Segmentation:14-19 somites, RNA in situ) PMID:24309209; 10 more
- cdh17: (Segmentation:20-25 somites, RNA in situ) PMID:25446529; (Pharyngula:Prim-15, RNA in situ) PMID:21654806; 12 more
- znf703: (Segmentation:14-19 somites, RNA in situ) PMID:26327644
- mcrs1: (Pharyngula:Prim-15, RNA in situ) PMID:27263857
- cldn7b: (Pharyngula:Prim-5, RNA in situ) PMID:31887432
- slc7a9: (Pharyngula:Prim-5, RNA in situ) PMID:34338990
- tmem67: (Segmentation:14-19 somites, RNA in situ) PMID:33574160
- sorbs3: (Pharyngula:Prim-15, RNA in situ) PMID:24004948; (Segmentation:20-25 somites, RNA in situ) PMID:24004948
- cdh16: (Larval:Day 4, RNA in situ) PMID:40315416; (Pharyngula:Prim-5, RNA in situ) PMID:40315416; 2 more
- crkl: (Pharyngula:Prim-5, RNA in situ) PMID:28121514; (Segmentation:20-25 somites, RNA in situ) PMID:28121514
- nr3c1: (Larval:Protruding-mouth, RNA in situ) PMID:24796658; (Hatching:Long-pec, RNA in situ) PMID:24796658
- nap1l1: (Pharyngula:Prim-15, RNA in situ); (Larval:Protruding-mouth, RNA in situ) PMID:31669493; 2 more
- tcf12: (Larval:Protruding-mouth, RNA in situ) PMID:31188878
- ptgs1: (Pharyngula:Prim-5, RNA in situ) PMID:33176142
- lmx1ba: (Pharyngula:Prim-5, RNA in situ) PMID:19500562; (Pharyngula:Prim-25, RNA in situ) PMID:19500562

Structure: pronephros
The embryonic kidney, present at the level of the third somite, is composed of two glomeruli fused at the midline, two pronephric tubules, and paired bilateral pronephric ducts that modify the composition of the blood filtrate before delivering it to the cloaca for excretion.
Identifier: ZFA:0000151
Synonyms: embryonic kidney; pronephric nephron
Parent terms: is a anatomical entity; is a cavitated compound organ; part of renal system; part of pleuroperitoneal region
Child terms with annotated genes: pronephric duct (812); interrenal primordium (15); pronephric glomerulus (61); pronephric tubule (65); pronephric glomerular capsule (1)
